Cavernous Hemangioma
Homo sapiens, Harmonizome dataset DisGeNET Gene-Disease Associations

Link: https://www.disgenet.org/browser/0/1/0/C0752161
Set type: disease
Association: gene-disease associations curated from genetic association studies
Measurement: genetic association by data aggregation from genome-wide association and other genetic association studies

Genes (117):
ACE, ACVRL1, ALX3, ANGPT2, AOC1, B3GAT1, CALM1, CALM2, CALM3, CAMKMT, CCM2, CD14, CD58, CDC42, CEACAM5, CHI3L1, CLDN5, COL4A2, CRISP2, CTNNB1, CTTN, CYP2B6, DBNL, DLL4, ELN,
EMP1, ENG, EPHB2, EPHB4, EPO, EXOSC3, F3, FGFR1, FLT1, GABPA, GFAP, GJA1, GLI3, GLMN, GLO1, HEG1, HGF, HP, HSF1, ICAM1, IL6, ITGAM, ITGB1BP1, KLF2, KLF4,
KLK3, KRIT1, KRT20, LCN2, LIAT1, MAP2K5, MAP3K3, MAPK1, MAPK3, MAPK7, MMP1, MMP3, MSH2, MT-CO2, MUC2, NCAM1, NF2, NFE2L2, NPEPPS, OCLN, OSM, PDCD10, PECAM1, PGF, PKD1,
PLAG1, PON1, POU3F3, PPARD, PPARG, PRKCA, PRKCB, PROS1, PRRT2, PRSS55, PSAT1, PTEN, PTGS2, PYCARD, RABGEF1, RAP1A, RAP1B, RLN1, RLN2, RLN3, ROCK1, RXRA, S100A10, S100A11, SERPINI1,
SLC2A1, SMARCE1, SPZ1, STAT3, STS, TEK, TERF2IP, THBS1, TLR4, TNF, TNFAIP6, TP53, TSC2, ULK1, VEGFA, VIM, ZPLD1
